positive regulation of DNA-templated transcription
Sus scrofa, Gene Ontology annotations

Any process that activates or increases the frequency, rate or extent of cellular DNA-templated transcription.

Identifier: GO:0045893
Synonyms: positive regulation of cellular transcription, DNA-dependent; positive regulation of transcription, DNA-dependent; positive regulation of transcription, DNA-templated; up regulation of transcription, DNA-dependent; up-regulation of transcription, DNA-dependent; upregulation of transcription, DNA-dependent
Parent terms: is a regulation of DNA-templated transcription; is a positive regulation of RNA biosynthetic process
Regulates: positively regulates DNA-templated transcription
Child terms with annotated genes: positive regulation of DNA-templated transcription, elongation (25); positive regulation of transcription by RNA polymerase I (24); positive regulation of transcription by RNA polymerase II (829); positive regulation of transcription by RNA polymerase III (12); carbon catabolite activation of transcription (4); positive regulation of termination of DNA-templated transcription (4); positive regulation of miRNA transcription (32); positive regulation of mitochondrial transcription (3); positive regulation of DNA-templated transcription initiation (38)
Aspect: biological process
Further genes annotated only to more specific terms: 673
Evidence codes: IBA biological aspect of ancestor; IDA direct assay; IEA electronic annotation; IMP mutant phenotype; ISS sequence or structural similarity

Genes annotated directly (7):
- MLLT11 (MLLT11 transcription factor 7 cofactor): involved in, ISS; IBA; IEA
- LHX3 (LIM homeobox 3): involved in, IDA PMID:10195693; IEA; ISS
- PPARG (peroxisome proliferator activated receptor gamma): involved in, IMP (occurs in endometrium; happens during female pregnancy; has input ENSEMBL:ENSSSCT00000028251) PMID:24287039; ISS
- JUN (Jun proto-oncogene, AP-1 transcription factor subunit): involved in, IMP (has input ENSEMBL:ENSSSCG00000006589) PMID:25110868; IEA; ISS PMID:22083952
- GATA4 (GATA binding protein 4): involved in, IMP (has input ENSEMBL:ENSSSCG00000026109; has input UniProtKB:P05019) PMID:15059951; IEA
- ID2 (inhibitor of DNA binding 2): involved in, ISS (has input UniProtKB:P35428); IEA
- DDX3X (DEAD-box helicase 3 X-linked): involved in, IMP (has input IFNB1) PMID:24380861

Genes annotated directly: involved in, IEA (415):
SOX11 CTCFL FBXW11 PYGO1 SEPTIN3 PSMC3IP TNF MAZ A0A287B5T3 ZBTB16 CHD8 DTX3L AHR CEP290 FOXK1 IL10 CDK5RAP2 RARA EOMES TP63 ATF5 MEF2A SNAI1 TRIM32 IL29
KAT2A ACTR5 NFIC EBF3 HNF4G ELF2 MED17 MAP2K3 XRCC6 MTA1 PIM1 CREB3L2 MAP2K7 GDF7 TRIM62 PITX3 ERBB4 DEAF1 FUS TRIM28 TASP1 FOXJ1 SMARCA4 SHH FOXI1
THRAP3 LEF1 NKX2-5 TRIM16 RYBP ATOH8 VEZF1 CRAMP1 FOXF2 ARL2BP TAF6 TRIM44 WAC GPBP1 BMP10 KDM7A MED27 RNF10 MED14 TBX10 SMAD4 TADA2A KMT2E AIRE NR1H2
MITF TADA1 TCF3 TRIM27 ETV4 GATA3 PHIP IRF6 POU2AF2 PARP9 TBX1 TRIM14 CNOT6 NAA15 JADE1 NFIB TRIM15 LHX1 TRIM21 DAXX ZNF541 RFX7 CASZ1 FOXM1 DVL3
MDFIC GPBP1L1 PBXIP1 WNT1 FOXP3 FUBP3 TBX4 IRF4 EGR1 NFRKB SERTAD2 MSL2 MTA3 HMBOX1 FEZF1 BMP4 MSL3 HIF1A LRP5 HOXC13 LYL1 LRP6 PPARD SOST TBX22
INO80B ESRRG ARID5B NR1I2 NR1D2 SFRP1 FGF10 RRP1 TBX21 IL6 PRDM16 KDM3A NANOG NR2F2 PAX2 MAFB WNT5A KLF15 MAP2K1 BMP7 PSEN1 KAT8 MED13 CLOCK MAP3K5
NKX2-1 HCFC2 FZD2 CNBP MED16 LOC100513450 KDM5A ZFHX3 RET ELF1 RGMB PUS1 FOSL2 ACTL6A CCAR1 MCIDAS IRF7 MAPRE3 MGA AATF FZD7 POU3F1 NFKB1 RNF20 CREBBP
ZBTB49 NUP98 NCOA6 ENY2 TRIM13 LOC110258620 TAF5L MYOCD MED4 TEAD4 TLE3 RSF1 SOX8 BRD4 TBX20 TBX19 TADA3 CD274 CAMK4 TRIM25 FZD1 NFIX TBX2 YAF2 FOXH1
NFIL3 ATN1 HES1 HINFP MEF2D HDAC4 GREM1 PHF8 APOE HNF4A ARGLU1 YWHAH PHB1 RAP2C JMY CDCA4 CPAP TFPT FOXO1 MAP3K12 MACC1 CALCOCO1 IRF3 GDF6 GATA1
NPAT BLM MMS19 ANKRD49 TBX5 PRMT2 MTA2 RFX3 ELF4 MESP1 TCF12 BTRC VGLL2 DLX5 KLF1 MED21 NFIA MEF2B CDH1 KCNH2 SMO TEAD2 SMAD2 MAP2K2 E2F1
SERTAD1 MSTN NR1H3 ZFP90 NOTCH1 NEUROG3 NFE2L2 TAF6L TBX3 KLF7 SSBP3 WNT11 ILF3 HMGB2 TESC ZNF516 NEUROD1 TFAP2B NUP62 BRCA1 CTNNB1 SKAP1 NKX3-1 CTBP2 RFX6
BMAL2 TBR1 PPARA FGF7 MSL1 HES5 PDGFB HMGA2 FOXK2 NR1D1 ALX1 EDF1 WDR77 SPP1 GTF2H1 EP300 GATA5 SOX9 ZBTB17 TADA2B NUPR1 RELA MED1 RNF187 ETV5
PITHD1 NR5A2 BMP2 HOXA11 TFAP4 ATAD2 MED6 EPO INO80 PHF2 YAP1 MID2 MED12 ZBTB48 JMJD6 MRPL12 BCL3 TBX15 NR3C1 PRKAA1 SHC1 PTF1A ZNF410 FAM170A ATF7IP
ZXDC ZFPM2 MYCN ETV1 MAML1 ETS1 FOXE1 AGT TBX18 WNT7A RNF14 CHURC1 INO80C WWC1 BIRC2 MDK POU2AF3 ZNF281 SRA1 BRCA2 RBM23 ARHGEF11 GDF2 LHX5 SREBF1
HSF5 USP22 FOXF1 RUNX1 COL1A1 INO80D TFE3 ME3 TCF4 ATF4 PRDM10 FGF23 RAI1 ZNF423 EGF MYCBP E2F5 TFEB CREB1 MAD2L2 TBXT GLIS2 TBL1XR1 KLF2 NPAS2
CBFB MLXIPL FEZF2 UCHL5 NIBAN2 RUNX3 ZNF711 TRIM24 ZNF341 HNF1A HHEX RXRB ZKSCAN1 PIM2 TBX6 NPM1 BRD7 SUPT7L FOXO3 RXRA TDRD3 KLF4 DNAJC2 TAL1 CHEK2
NSD3 ACRBP FOXA2 CCDC124 MED20 KAT5 CFP FOXC1 NSD1 CNOT9 SMARCD3 NCOA4 FOXC2 HCFC1 BCL9

Genes annotated directly: involved in, IBA; IEA (24):
EDRF1, TP53INP1, TP53INP2, MLLT3, ILF2, CITED1, TRIP4, USP16, GPATCH3, AFAP1L2, RNF6, IL4, BICRA, ING2, SFR1, LBH, MED30, SMARCC1, INO80E, ATXN7L3, ZNF318, DYRK1B, ARID1A, KMT2A

Genes annotated directly: involved in, ISS; IEA (9):
- TGFB1 (transforming growth factor beta 1)
- MEF2C (myocyte enhancer factor 2C)
- PPARGC1A (PPARG coactivator 1 alpha)
- INHBA (inhibin subunit beta A)
- TGFB3 (transforming growth factor beta 3)
- ESR1 (estrogen receptor 1)
- SOX4 (SRY-box transcription factor 4)
- IRF1 (interferon regulatory factor 1)
- F2R (coagulation factor II thrombin receptor)

Genes annotated directly: involved in, IBA (15):
A0A8W4FQ02 ARID1B CITED2 CITED4 ING1 KMT2B LOC102167213 MLLT1 MSANTD1 MYRFL SERTAD3 SETD7 SMARCC2 TBC1D9B WBP2

Genes annotated directly: involved in, IEA; ISS (11):
- EGR2 (early growth response 2)
- ESR2 (estrogen receptor 2)
- GATA6 (GATA binding protein 6)
- HNF1B (HNF1 homeobox B)
- MYC (MYC proto-oncogene, bHLH transcription factor)
- POU3F3 (POU class 3 homeobox 3)
- SOX10 (SRY-box transcription factor 10)
- STAT3 (signal transducer and activator of transcription 3)
- TGFBR1 (transforming growth factor beta receptor 1)
- WT1 (WT1 transcription factor)
- ZP3 (zona pellucida glycoprotein 3)

Genes annotated directly: involved in, ISS (6):
CAPN3, FOXL2, MT3, NCOA1, NME2, STAT1

Complexes and other annotated entities (2):
- sRNA (ENSSSCG00070011378.1): involved in, IEA
- sRNA (ENSSSCG00070011384.1): involved in, IEA
